MYCN (MYCN proto-oncogene, bHLH transcription factor)
Homo sapiens, TFLink, small-scale evidence

Targets (50):
- MCM7 (minichromosome maintenance complex component 7): chromatin immunoprecipitation assay, inferred by curator [GTRD, HTRI, ReMap, TRRUST]; PMID 29126285, 29087512, 27924024, 15668898, 17826980, 22900683
- MCM3 (minichromosome maintenance complex component 3): chromatin immunoprecipitation assay, inferred by curator [GTRD, HTRI, ReMap, TRRUST]; PMID 29126285, 29087512, 27924024, 17826980, 22900683
- DKK3 (dickkopf Wnt signaling pathway inhibitor 3): chromatin immunoprecipitation assay, inferred by curator [GTRD, TRRUST]; PMID 18059033, 21796614, 29087512, 27924024
- CDKN1B (cyclin dependent kinase inhibitor 1B): chromatin immunoprecipitation assay, inferred by curator [GTRD, TRRUST]; PMID 16618721, 29087512, 27924024
- MCM8 (minichromosome maintenance 8 homologous recombination repair factor): chromatin immunoprecipitation assay, inferred by curator [GTRD, HTRI, ReMap, TRRUST]; PMID 29126285, 29087512, 27924024, 17826980, 22900683
- CDKN1A (cyclin dependent kinase inhibitor 1A): chromatin immunoprecipitation assay, inferred by curator [GTRD, TRRUST]; PMID 27924024, 29087512, 19885598
- ABCC1 (ATP binding cassette subfamily C member 1 (ABCC1 blood group)): chromatin immunoprecipitation assay, inferred by curator [GTRD, TRRUST]; PMID 7923112, 9516823, 10348353, 14737110, 27924024, 29087512
- MCM10 (minichromosome maintenance 10 replication initiation factor): chromatin immunoprecipitation assay, inferred by curator [GTRD, ReMap, TRRUST]; PMID 29087512, 17826980, 29126285, 27924024
- LRRN3 (leucine rich repeat neuronal 3): chromatin immunoprecipitation assay, inferred by curator [GTRD, ReMap, TRRUST]; PMID 29087512, 29126285, 27924024, 21908575
- CTSD (cathepsin D): chromatin immunoprecipitation assay, inferred by curator [GTRD, HTRI, TRRUST]; PMID 18566016, 22900683, 29087512, 27924024
- BAX (BCL2 associated X, apoptosis regulator): chromatin immunoprecipitation assay, inferred by curator [GTRD, ReMap, TRRUST]; PMID 27924024, 29087512, 29126285, 19885598
- IFNG (interferon gamma): inferred by curator [TRRUST]; PMID 29087512, 9570357
- NDRG1 (N-myc downstream regulated 1): chromatin immunoprecipitation assay, inferred by curator [GTRD, IntAct_via_DoRothEA, TRRUST]; PMID 14734473, 24234451, 27728805, 23554972, 27924024, 19322780 and 2 more
- NES (nestin): chromatin immunoprecipitation assay, electrophoretic mobility shift assay, inferred by curator [GTRD, HTRI, ReMap, TRRUST]; PMID 29126285, 15117961, 27924024, 29087512, 22900683
- HMGA1 (high mobility group AT-hook 1): chromatin immunoprecipitation assay, inferred by curator [GTRD, ReMap, TRRUST]; PMID 29087512, 16166307, 29126285, 27924024
- CALN1 (calneuron 1): chromatin immunoprecipitation assay, inferred by curator [HTRI, ReMap]; PMID 29126285, 22900683, 16093321
- MDM2 (MDM2 proto-oncogene): chromatin immunoprecipitation assay, inferred by curator [GTRD, HTRI, IntAct_via_DoRothEA, ReMap, TRRUST]; PMID 29126285, 24234451, 15644444, 15927364, 27924024, 26859456 and 2 more
- HLA-E (major histocompatibility complex, class I, E): inferred by curator [TRRUST]; PMID 8895520, 29087512
- KLK3 (kallikrein related peptidase 3): chromatin immunoprecipitation assay, inferred by curator [GTRD, IntAct_via_DoRothEA]; PMID 27728805, 27924024, 24234451
- PMAIP1 (phorbol-12-myristate-13-acetate-induced protein 1): chromatin immunoprecipitation assay, inferred by curator [GTRD, IntAct_via_DoRothEA, ReMap]; PMID 26859456, 29126285, 27924024, 24234451
- MCM2 (minichromosome maintenance complex component 2): chromatin immunoprecipitation assay, inferred by curator [GTRD, HTRI, ReMap, TRRUST]; PMID 29126285, 29087512, 27924024, 17826980, 22900683
- NGFR (nerve growth factor receptor): chromatin immunoprecipitation assay, inferred by curator [GTRD, TRRUST]; PMID 21123453, 29087512, 27924024
- CCNG2 (cyclin G2): chromatin immunoprecipitation assay, inferred by curator [GTRD, IntAct_via_DoRothEA, ReMap]; PMID 20697349, 29126285, 27924024, 24234451
- CIITA (class II major histocompatibility complex transactivator): chromatin immunoprecipitation assay, inferred by curator [GTRD, TRRUST]; PMID 12107114, 29087512, 27924024
- BIRC5 (baculoviral IAP repeat containing 5): chromatin immunoprecipitation assay, inferred by curator [GTRD, ReMap, TRRUST]; PMID 29087512, 29126285, 27924024, 22703967
- HLA-B (major histocompatibility complex, class I, B): chromatin immunoprecipitation assay, inferred by curator [GTRD, TRRUST]; PMID 8895520, 29087512, 27924024
- MXI1 (MAX interactor 1, dimerization protein): chromatin immunoprecipitation assay, inferred by curator [GTRD, ReMap, TRRUST]; PMID 29126285, 27924024, 15382088, 29087512, 24403858
- HLA-G (major histocompatibility complex, class I, G): inferred by curator [TRRUST]; PMID 8895520, 29087512
- GRHL1 (grainyhead like transcription factor 1): chromatin immunoprecipitation assay, inferred by curator [GTRD, ReMap, TRRUST]; PMID 24419085, 29087512, 29126285, 27924024
- CD44 (CD44 molecule (IN blood group)): chromatin immunoprecipitation assay, inferred by curator [GTRD, ReMap, TRRUST]; PMID 27924024, 29087512, 29126285, 19885598
- ID2 (inhibitor of DNA binding 2): chromatin immunoprecipitation assay, inferred by curator [GTRD, ReMap, TRRUST]; PMID 12670915, 29087512, 29126285, 27924024
- BMI1 (BMI1 proto-oncogene, polycomb ring finger): chromatin immunoprecipitation assay, inferred by curator [GTRD, ReMap, TRRUST]; PMID 27924024, 29087512, 29126285, 21856782
- HLA-A (major histocompatibility complex, class I, A): chromatin immunoprecipitation assay, inferred by curator [GTRD, TRRUST]; PMID 8895520, 29087512, 27924024
- ABCB1 (ATP binding cassette subfamily B member 1): chromatin immunoprecipitation assay, inferred by curator [ReMap, TRRUST]; PMID 29087512, 7923112, 29126285
- EFNB3 (ephrin B3): chromatin immunoprecipitation assay, inferred by curator [GTRD, ReMap, TRRUST]; PMID 27924024, 29087512, 29126285, 19885598
- MYBL2 (MYB proto-oncogene like 2): chromatin immunoprecipitation assay, inferred by curator [GTRD, ReMap, TRRUST]; PMID 27924024, 29087512, 29126285, 21304178
- CLU (clusterin): chromatin immunoprecipitation assay, inferred by curator [GTRD, ReMap, TRRUST]; PMID 23362253, 29087512, 29126285, 27924024
- HLA-F (major histocompatibility complex, class I, F): chromatin immunoprecipitation assay, inferred by curator [GTRD, TRRUST]; PMID 8895520, 29087512, 27924024
- CDH5 (cadherin 5): chromatin immunoprecipitation assay, inferred by curator [IntAct_via_DoRothEA, ReMap]; PMID 27728805, 29126285, 24234451
- DDB1 (damage specific DNA binding protein 1): chromatin immunoprecipitation assay, inferred by curator [GTRD, TRRUST]; PMID 12527763, 29087512, 27924024
- TP53 (tumor protein p53): chromatin immunoprecipitation assay, inferred by curator [GTRD, HTRI, ReMap, TRRUST]; PMID 19885598, 29126285, 21862876, 20145147, 27924024, 29087512 and 1 more
- MCM5 (minichromosome maintenance complex component 5): chromatin immunoprecipitation assay, inferred by curator [GTRD, HTRI, ReMap, TRRUST]; PMID 29126285, 29087512, 27924024, 17826980, 22900683
- NTRK1 (neurotrophic receptor tyrosine kinase 1): chromatin immunoprecipitation assay, inferred by curator [GTRD, ReMap, TRRUST]; PMID 21123453, 29087512, 29126285, 27924024
- MCM4 (minichromosome maintenance complex component 4): chromatin immunoprecipitation assay, inferred by curator [GTRD, HTRI, ReMap, TRRUST]; PMID 29126285, 29087512, 27924024, 17826980, 22900683
- HDAC2 (histone deacetylase 2): chromatin immunoprecipitation assay, inferred by curator [GTRD, TRRUST]; PMID 20697349, 29087512, 27924024
- MCM6 (minichromosome maintenance complex component 6): chromatin immunoprecipitation assay, inferred by curator [GTRD, HTRI, ReMap, TRRUST]; PMID 29126285, 29087512, 27924024, 17826980, 22900683
- TP53INP1 (tumor protein p53 inducible nuclear protein 1): chromatin immunoprecipitation assay, inferred by curator [GTRD, ReMap, TRRUST]; PMID 29087512, 17495526, 29126285, 27924024
- SKP2 (S-phase kinase associated protein 2): chromatin immunoprecipitation assay, inferred by curator [GTRD, ReMap, TRRUST]; PMID 29087512, 17495526, 29126285, 27924024
- HLA-C (major histocompatibility complex, class I, C): chromatin immunoprecipitation assay, inferred by curator [GTRD, TRRUST]; PMID 8895520, 29087512, 27924024
- TMPRSS2 (transmembrane serine protease 2): chromatin immunoprecipitation assay, inferred by curator [GTRD, IntAct_via_DoRothEA]; PMID 27728805, 27924024, 24234451
